# 18270326-Table1

Organism: Homo sapiens
Source: Harmonizome dataset GeneSigDB Published Gene Signatures
Set type: PubMedID
Association: gene-PubMedID associations by PubMedID of publication reporting gene signature
Measurement: association by data aggregation

Genes (29):
THBS1, COL1A1, CD38, ACOD1, APOBEC3A, SOX4, FCAR, TRGC2, ATP1B2, IL24, AHRR, PTGES, IL6, SYT17, LRG1, RASAL1, CTSC, CXCL10, TMEM45B, PLPP3, FRY, CYP1B1, PLAT, MYC, IL19,
IFI44L, TMEM97, SEMA6B, TIPARP

Study: PMID:18270326
Link: http://genesigdb.org/genesigdb/signaturedetail.jsp?signatureId=18270326-Table1
